Organism: Homo sapiens
Source: Enrichr library Azimuth 2023
Set type: marker genes of a cell type
Resource: https://azimuth.hubmapconsortium.org/

Genes (9):
AGXT2, PAH, SLC17A1, SLC34A1, SLC13A1, PLG, SLC28A1, SLC36A2, ACMSD

Gene list: Kidney-L2-Proximal Tubule Epithelial Segment 1
